Gene list: TG(20:4(5Z,8Z,11Z,14Z)/24:1(15Z)/22:4(7Z,10Z,13Z,16Z))
Species: Homo sapiens
Database: Harmonizome dataset HMDB Metabolites of Enzymes
Link: http://www.hmdb.ca/metabolites/HMDB54168
Set type: metabolite
Association: protein-metabolite associations by manual literature curation
Measurement: association by literature curation

Genes (34):
- APOA4 (apolipoprotein A4)
- SLC27A1 (solute carrier family 27 member 1)
- PNPLA4 (patatin like domain 4, phospholipase and triacylglycerol lipase)
- APOC3 (apolipoprotein C3)
- PNLIPRP1 (pancreatic lipase related protein 1)
- CPT1B (carnitine palmitoyltransferase 1B)
- P4HB (prolyl 4-hydroxylase subunit beta)
- PNLIP (pancreatic lipase)
- MGLL (monoglyceride lipase)
- MTTP (microsomal triglyceride transfer protein)
- APOA5 (apolipoprotein A5)
- LIPC (lipase C, hepatic type)
- MOGAT3 (monoacylglycerol O-acyltransferase 3)
- PNLIPRP2 (pancreatic lipase related protein 2 (gene/pseudogene))
- APOA1 (apolipoprotein A1)
- CPT1A (carnitine palmitoyltransferase 1A)
- DGAT2 (diacylglycerol O-acyltransferase 2)
- MOGAT2 (monoacylglycerol O-acyltransferase 2)
- CETP (cholesteryl ester transfer protein)
- APOE (apolipoprotein E)
- LIPE (lipase E, hormone sensitive type)
- LPL (lipoprotein lipase)
- LIPF (lipase F, gastric type)
- PLB1 (phospholipase B1)
- CEL (carboxyl ester lipase)
- PNPLA3 (patatin like domain 3, 1-acylglycerol-3-phosphate O-acyltransferase)
- MOGAT1 (monoacylglycerol O-acyltransferase 1)
- CES1 (carboxylesterase 1)
- LIPA (lipase A, lysosomal acid type)
- DGAT1 (diacylglycerol O-acyltransferase 1)
- CPT2 (carnitine palmitoyltransferase 2)
- CD36 (CD36 molecule (CD36 blood group))
- APOB (apolipoprotein B)
- LIPG (lipase G, endothelial type)
